Organism: Macaca mulatta
Source: Gene Ontology annotations
Aspect: biological process
Evidence codes: IEA electronic annotation

Genes annotated directly (2):
- SLC25A17 (solute carrier family 25 member 17): involved in, IEA
- SLC25A32 (solute carrier family 25 member 32): involved in, IEA

Further genes annotated to more specific terms (20):
LRRC8C, SLC35B2, SLC25A24, SLC46A2, SLC25A4, SLC25A43, LRRC8E, LOC719811, SLC25A31, SLC25A53, SLC25A36, SLC25A5, SLC25A52, SLC35B3, SLC25A51, LRRC8B, SLC19A1, SLC25A23, LRRC8A, SLC25A41

GO term: nucleotide transmembrane transport
The directed movement of nucleotide across a membrane.
Identifier: GO:1901679
Synonyms: nucleotide membrane transport
Parent terms: is a nucleotide transport; is a transmembrane transport
Child terms with annotated genes: FAD transmembrane transport (2); NAD transmembrane transport (4); mitochondrial ADP transmembrane transport (6); 5'-adenylyl sulfate transmembrane transport (2); 3'-phospho-5'-adenylyl sulfate transmembrane transport (2); guanine nucleotide transmembrane transport (6); pyrimidine nucleotide import into mitochondrion (1); mitochondrial ATP transmembrane transport (8)
